Organism: Homo sapiens
Source: Harmonizome dataset GO Biological Process Annotations 2015
Set type: biological process

Genes (451):
STXBP4, PEX19, CNOT6L, EIF4E, BAG3, DIO2, SLC51B, ATXN2, THRAP3, EIF3A, APP, PINK1, NLRP5, UPF1, TIA1, PAIP2, BARHL2, IREB2, CNOT2, PER1, RPS3, PATL2, PUM2, HNRNPA0, EIF1,
WNT10B, PIWIL3, RBM4B, GCNT2, PLPP3, UQCC1, DAZL, CDK4, RBM4, ATP1B1, MTG2, POLR2G, QKI, C1QBP, HDAC3, EIF2B1, CD28, LSM14B, NAA16, ACO1, SENP2, PLK1, BTRC, EPRS1, PAIP2B,
EIF4EBP2, EIF2B2, DPM2, PTCD3, CNOT3, EIF4G3, CREB1, PEX6, CCDC88C, PIWIL1, MUL1, IGF2BP3, SMAD7, TNRC6B, EIF4EBP1, RPS6KA6, AKT2, NCK1, DAZ1, RPS14, UBE2B, EIF3E, YBX3, PIM2, ZSWIM7,
TRIM71, CPEB2, DXO, PER2, AURKA, RPS5, AGO3, EIF3H, IFT46, TARBP2, DAPK1, LIMD1, EIF3F, UQCC2, GDNF, BCL2, CELF1, C10orf90, LARP4B, LARS1, STK3, DPM3, ANK2, EIF2S1, EIF3L,
DTD1, MTIF2, GUF1, DSG1, PEX2, ATP1B2, SIRT1, SRSF1, UHMK1, E2F1, TRIM21, DNAJC1, SERP1, CHP1, BAG6, NCBP2, EIF3C, TADA3, COG3, VARS1, AGO1, ISOC2, RBM8A, BOLL, ID1,
PPP1R15A, AAK1, SOX17, NPM1, CNOT6, RPS6KA2, ZFP36L2, H1-5, EIF3CL, BTG2, EPB41L5, RBM3, DERL1, PCID2, CIRBP, EIF2B5, DACT1, MIF4GD, AXIN2, NANOS2, MAPKAPK2, PIWIL4, EEF2, CCL5, CDC42,
TESC, EIF2B4, PURA, HSPB1, PRG3, KRT17, CAPRIN1, PASK, CAPRIN2, APOA1, RPS6KB1, EIF3M, PSTK, GATC, USP13, DTD2, POLDIP3, WIZ, MKNK1, EIF3J, RNF5, KHDRBS1, YBX1, NAPG, EIF4E3,
CNOT9, ELAVL1, FBXW7, EIF4G2, SIAH1, TPR, ZBED3, CPEB1, CARHSP1, PPIB, ASPH, ATP1B3, CNOT8, ASGR2, PDCD10, RC3H2, CNOT10, EIF5AL1, THBS1, CDC73, LARP6, USP2, MKNK2, ZNF207, EP300,
TRAP1, HNRNPC, FYRD1, MPV17L2, LRPPRC, USP33, EIF4E2, TSPAN1, GRB7, GOLGA7, EIF4B, AJUBA, SELENOT, MTOR, ATG14, MAPK1, GAPDH, EIF4EBP3, IGF2BP2, PRKDC, NF2, EIF2AK4, MT3, LAMP1, RPS9,
TACO1, DHX9, CREBL2, EIF5, CDC37, NSUN4, CNOT7, SYNCRIP, VIP, GSN, ZNF385A, IARS2, EIF3B, SRP9, TSC1, UPF3A, IGF2BP1, CDKN2AIP, TCF3, MYD88, TNRC6A, PPARGC1A, LAMP2, SWSAP1, FBXO7,
GNAQ, EIF4A2, HCFC1, APLP1, TAF9, MTRF1, USP19, IFI30, MATR3, EIF4G1, HPS4, LSM14A, CELF4, ANG, PARK7, RACK1, SAMD4A, SECISBP2, AARS1, NCKAP1, AGO4, SEPSECS, DAPK3, CPN2, GIPC1,
AIRE, VHL, BANK1, RBMS3, METTL14, RPL13A, BMP2, ITGA2, EIF2AK3, ZFP36L1, IGFBP5, CALR, PIWIL2, POLR2D, DDX3X, ILF3, HNRNPU, PTK2B, PUM1, RPS6KB2, TNF, YBX2, EIF2A, CSN3, EIF4A3,
ZNF540, AGO2, FBXW11, RIDA, AKT1, FXR2, USP4, MSX1, COG7, ERBB2, PADI6, TIRAP, SNCA, WFS1, SERBP1, RNF139, ZC3H14, HNRNPD, METTL3, NEURL1, PAIP1, FBXL3, RGS2, PTEN, COA3,
RPS4X, CTIF, TNFRSF1B, RXRA, SLC11A1, STX12, MTPN, CRTAP, EIF5B, EIF3D, NGDN, TARDBP, CCAR2, PIK3R1, PA2G4, YTHDF2, FLNA, FOXO3, UPF3B, EIF3G, TOB1, RPS6KA3, NCK2, PYM1, IMP3,
PRR16, TNRC6C, EIF2AK1, DDX25, ENC1, TAF9B, A1CF, TNIP2, BCL3, CPEB3, RPS6KA1, EIF2AK2, RBM24, APTX, CNOT11, FXR1, NANOS1, LARS2, EIF3I, IL6, KAT2A, MALSU1, VARS2, MAPK14, GPIHBP1,
NIBAN1, MDM4, AHSP, CTSH, FMR1, MYLIP, MAGOH, BRF1, MDM2, EEFSEC, PABPC1, RPS27L, CHEK2, TDRD7, EIF4E1B, HSPD1, PUM3, STXBP1, GIGYF2, IARS1, USP16, DICER1, RARA, APEX1, PRKN,
NACC2, UCN, MORC3, PRKCD, EIF4H, DNLZ, SOX4, ETF1, METAP1, CASC3, SCGB1A1, CNOT1, EIF3K, EIF1B, GTPBP4, TRMT6, APOA2, P3H1, CLU, DDX1, MTG1, EIF5A, ZFP36, SMAD3, LIN28A,
PYCARD, GCN1, IMPACT, WTIP, OGFOD1, FLOT2, EIF2B3, RNF149, NAA15, TRNAU1AP, RC3H1, USP3, SARNP, SMO, CDC37L1, TRIM24, MEX3D, EIF5A2, NOCT, APOBEC1, NCBP1, LARP1, KLHL25, MAPKAPK5, NANOS3,
RPL38

Gene set: posttranscriptional regulation of gene expression
Any process that modulates the frequency, rate or extent of gene expression after the production of an RNA transcript. (Gene Ontology, GO_0010608)
Link: http://amigo.geneontology.org/amigo/term/GO:0010608
